TETROQUINONE
Homo sapiens, DGIdb

Targets (7):
- APEX1 (apurinic/apyrimidinic endodeoxyribonuclease 1): DTC
- GLS (glutaminase): DTC
- KDM4E (lysine demethylase 4E): DTC
- MAPT (microtubule associated protein tau): DTC
- POLK (DNA polymerase kappa): DTC
- USP1 (ubiquitin specific peptidase 1): DTC
- VDR (vitamin D receptor): DTC
